SHC1 events in ERBB2 signaling
Homo sapiens, Enrichr library BioPlanet 2019

Set type: genes taking part in a curated pathway
Resource: https://tripod.nih.gov/bioplanet/

Genes (25):
BTC, CDK1, EGF, EGFR, ERBB2, ERBB3, ERBB4, EREG, GRB2, HBEGF, HRAS, KRAS, MAP2K1, MAP2K2, MAPK1, MAPK3, NRAS, NRG1, NRG2, NRG3, NRG4, RAF1, SHC1, SOS1, YWHAB
